# digestive system duct

Organism: Danio rerio
Source: ZFIN single-gene phenotypes, by affected structure or process
Aspect: zebrafish anatomy

Ducts that transport enzymes between organs in the digestive system.

Genes whose perturbation gives this phenotype (6):
- hhex (hematopoietically expressed homeobox): (absent) hhex<zju16/zju16> ZDB-PUB-181115-13; (absent) hhex<s721/s721> ZDB-PUB-191108-32; (hepaticobiliary system development process quality) s870Tg + MO1-hhex ZDB-PUB-191108-32; 4 more
- fhl1b (four and a half LIM domains 1b): (increased distribution) WT + MO1-fhl1b + MO2-fhl1b ZDB-PUB-160205-2
- ephb3b (eph receptor B3b): (morphology) ephb3b<nim27/nim27> ZDB-PUB-191121-3
- efnb1 (ephrin B1): (morphology) efnb1<nim26/nim26> ZDB-PUB-191121-3
- sox9b (SRY-box transcription factor 9b): (amorphous) sox9b<fh313/fh313>; s942Tg ZDB-PUB-120702-40
- npas4l (neuronal PAS domain protein 4 like): (morphology) npas4l<s5/s5>; s870Tg ZDB-PUB-191108-32; (hepaticobiliary system development process quality) npas4l<s5/s5>; s870Tg ZDB-PUB-191108-32

Further genes annotated to more specific terms (62):
- add3a (adducin 3 (gamma) a)
- ahcy (adenosylhomocysteinase)
- arf6a (ARF GTPase 6a)
- arf6b (ARF GTPase 6b)
- atp6ap1b (ATPase H+ transporting accessory protein 1b)
- atp6ap2 (ATPase H+ transporting accessory protein 2)
- atp6v0d1 (ATPase H+ transporting V0 subunit d1)
- atp6v1aa (ATPase H+ transporting V1 subunit Aa)
- cay
- cdk5r1a (cyclin dependent kinase 5, regulatory subunit 1a (p35))
- cftr (CF transmembrane conductance regulator)
- cldn15lb (claudin 15-like b)
- cnr1 (cannabinoid receptor 1)
- cnr2 (cannabinoid receptor 2)
- dact2 (dishevelled binding antagonist of beta catenin 2)
- dnmt1 (DNA methyltransferase 1)
- efnb2a (ephrin B2a)
- fgf10a (fibroblast growth factor 10a)
- furinb (furin, paired basic amino acid cleaving enzyme b)
- gpc1a (glypican 1a)
- her5 (hairy-related 5)
- hnf1ba (HNF1 homeobox Ba)
- id2a (inhibitor of DNA binding 2a)
- ilf2 (interleukin enhancer binding factor 2)
- jag1a (jagged canonical Notch ligand 1a)
- jag1b (jagged canonical Notch ligand 1b)
- kif3b (kinesin family member 3B)
- kl (klotho)
- lpar3 (lysophosphatidic acid receptor 3)
- med12 (mediator complex subunit 12)
- met (MET proto-oncogene, receptor tyrosine kinase)
- mid1ip1b (MID1 interacting protein 1b)
- mnx1 (motor neuron and pancreas homeobox 1)
- mpi (mannose phosphate isomerase)
- mtm1 (myotubularin 1)
- nckap1l (NCK associated protein 1 like)
- nf2b (NF2, moesin-ezrin-radixin like (MERLIN) tumor suppressor b)
- nkx2.2a (NK2 homeobox 2a)
- nol9 (nucleolar protein 9)
- onecut1 (one cut homeobox 1)
- onecut3a (one cut homeobox 3a)
- pcnt (pericentrin)
- pkd1l1 (polycystin 1 like 1, transient receptor potential channel interacting)
- ppp1r12a (protein phosphatase 1, regulatory subunit 12A)
- prickle1a (prickle homolog 1a)
- ptf1a (pancreas associated transcription factor 1a)
- rargb (retinoic acid receptor, gamma b)
- rou
- sav1 (salvador family WW domain containing protein 1)
- septin15 (septin 15)
- slx4 (SLX4 structure-specific endonuclease subunit homolog (S. cerevisiae))
- snapc2 (small nuclear RNA activating complex, polypeptide 2)
- snapc4 (small nuclear RNA activating complex, polypeptide 4)
- stk3 (serine/threonine kinase 3 (STE20 homolog, yeast))
- swd
- ttc17 (tetratricopeptide repeat domain 17)
- utp4 (UTP4 small subunit processome component)
- vipas39 (VPS33B interacting protein, apical-basolateral polarity regulator, spe-39 homolog)
- vps33b (VPS33B late endosome and lysosome associated)
- vps51 (VPS51 subunit of GARP complex)
- wnt2bb (wingless-type MMTV integration site family, member 2Bb)
- zeb2b (zinc finger E-box binding homeobox 2b)

Identifier: ZFA:0005162
Parent terms: is a duct; part of digestive system
Child terms with annotated genes: hepatic duct (18); pancreatic duct (19); bile ductule (12); common bile duct (9); cystic duct (2); hepatopancreatic ampulla (2); intrahepatic bile duct (40); extrahepatic duct (7); extrapancreatic duct (7); intrapancreatic duct (2)
